OXSR1 (Homo sapiens): relations recorded in curated interaction databases

OXSR1 interacts with AATK (IntAct/BioGRID) [PMID 35384245]; ACACA (IntAct/BioGRID) [PMID 32707033]; ACACB (IntAct/BioGRID) [PMID 32707033]; ACAD10 (BioGRID) [PMID 26344197]; ADSL (BioGRID) [PMID 22863883, 27684187]; AGPAT1 (BioGRID) [PMID 33961781]; AIFM1 (IntAct/BioGRID) [PMID 23455922, 33961781]; AKT1 (BioGRID) [PMID 34941261]; AMY1A (IntAct/BioGRID) [PMID 32707033]; AMY1B (IntAct/BioGRID) [PMID 32707033]; AMY1C (IntAct/BioGRID) [PMID 32707033]; ANP32A (BioGRID) [PMID 22863883]; AP5B1 (BioGRID) [PMID 33961781]; APBA1 (BioGRID) [PMID 33961781]; API5 (BioGRID) [PMID 22863883]; APP (BioGRID) [PMID 21832049]; ARHGAP17 (BioGRID) [PMID 35831314]; ARL15 (BioGRID) [PMID 33961781]; ARL4D (BioGRID) [PMID 33961781]; ATG16L1 (BioGRID) [PMID 30196744]; BAG2 (BioGRID) [PMID 33961781]; BAG6 (IntAct/BioGRID) [PMID 26496610]; BANF2 (BioGRID) [PMID 33961781]; BMPR1B (BIND/HPRD) [PMID 15761153]; BRD4 (BioGRID) [PMID 32416067].
OXSR1 interacts with BTF3L4 (BioGRID) [PMID 22863883]; CAB39 (IntAct) [PMID 21423148]; CCNT1 (BioGRID) [PMID 35831314]; CCR1 (BioGRID) [PMID 33961781]; CCT8L2 (BioGRID) [PMID 33961781]; CDC5L (IntAct/BioGRID) [PMID 20467437]; CDK9 (BioGRID) [PMID 22939629]; CEACAM16 (BioGRID) [PMID 33961781]; CFC1 (BioGRID) [PMID 33961781]; CFTR (IntAct) [PMID 36012204]; CHCHD4 (BioGRID) [PMID 33961781]; CIT (BioGRID) [PMID 31586073]; COPE (BioGRID) [PMID 27684187]; CUL4A (BioGRID) [PMID 31614064]; CUL4B (BioGRID) [PMID 31614064]; D2HGDH (BioGRID) [PMID 33961781]; DDB1 (BioGRID) [PMID 31614064]; DDX1 (BioGRID) [PMID 35831314]; DEF8 (BioGRID) [PMID 33961781]; DHFR (BioGRID) [PMID 33961781]; DNAI2 (BioGRID) [PMID 33961781]; DNAJB9 (BioGRID) [PMID 33961781]; DNAJC5B (BioGRID) [PMID 33961781]; DPF1 (BioGRID) [PMID 33961781]; DYNC1H1 (BioGRID) [PMID 35271311].
OXSR1 interacts with EEF1AKMT3 (BioGRID) [PMID 33961781]; EGFR (BioGRID) [PMID 24797263]; EGLN1 (BioGRID) [PMID 35831314]; ELAVL1 (BioGRID) [PMID 19322201]; ELOB (BioGRID) [PMID 31253590]; ELSPBP1 (BioGRID) [PMID 33961781]; EP300 (BioGRID) [PMID 33742100]; ESR2 (BioGRID) [PMID 29509190]; FGB (IntAct/BioGRID) [PMID 28514442, 33961781]; FRK (IntAct/BioGRID) [PMID 32707033]; FTSJ1 (IntAct) [PMID 17353931]; GGH (BioGRID) [PMID 33961781]; GMCL2 (BioGRID) [PMID 33961781]; GSTM3 (BioGRID) [PMID 33961781]; HNRNPCL2 (BioGRID) [PMID 33961781]; HNRNPH1 (BioGRID) [PMID 26760575]; HNRNPL (BioGRID) [PMID 28611215]; HOXC5 (BioGRID) [PMID 33961781]; HSCB (IntAct/BioGRID) [PMID 28380382]; HSPA1A (BioGRID) [PMID 32687490, 33961781]; HSPA1B (BioGRID) [PMID 32687490, 33961781]; HSPA2 (BioGRID) [PMID 33961781]; HSPA7 (BioGRID) [PMID 32687490, 33961781]; HSPA8 (BioGRID) [PMID 32687490]; HSPBP1 (IntAct/BioGRID) [PMID 32707033].
OXSR1 interacts with HTRA4 (IntAct/BioGRID) [PMID 31470122]; ICMT (IntAct/BioGRID) [PMID 28514442, 33961781]; KCTD14 (BioGRID) [PMID 33961781]; KIF23 (BioGRID) [PMID 31586073]; KLK15 (BioGRID) [PMID 33961781]; LGI1 (BioGRID) [PMID 33961781]; LRRK2 (IntAct) [PMID 31046837]; MAD2L1 (IntAct/BioGRID) [PMID 23455922]; MAPT (IntAct) [PMID 35063084]; MARS1 (BioGRID) [PMID 26344197]; MBNL1 (BioGRID) [PMID 33961781]; MRPL42 (BioGRID) [PMID 33961781]; MSTN (BioGRID) [PMID 33961781]; NR2C2 (BioGRID) [PMID 30463901]; NTNG1 (BioGRID) [PMID 33961781]; NTRK1 (BioGRID) [PMID 25921289]; OARD1 (BioGRID) [PMID 26344197]; OAT (BioGRID) [PMID 35831314]; OGT (BioGRID) [PMID 32994395]; OR2A4 (BioGRID) [PMID 33961781]; PAK1 (HPRD) [PMID 14707132]; PDE4D (BioGRID) [PMID 33961781]; PFKP (BioGRID) [PMID 26344197]; PLBD1 (BioGRID) [PMID 33961781]; PLEKHA4 (BioGRID) [PMID 31091453].
OXSR1 interacts with PLEKHG7 (BioGRID) [PMID 33961781]; PML (BioGRID) [PMID 34795231]; PRG2 (BioGRID) [PMID 33961781]; PRKN (BioGRID) [PMID 35256949, 35509820]; PSG11 (BioGRID) [PMID 33961781]; QKI (BioGRID) [PMID 33961781]; RAC1 (BioGRID) [PMID 31871319]; RBM25 (BioGRID) [PMID 35271311]; RELL1 (IntAct/BioGRID/HPRD) [PMID 16389068, 28514442, 33961781]; RELL2 (IntAct/BioGRID) [PMID 25416956, 28514442, 32296183, 33961781]; RELT (IntAct/BioGRID) [PMID 26186194, 28514442, 33961781]; RFXANK (BioGRID) [PMID 33961781]; RHOB (BioGRID) [PMID 34079125]; RNASEH2C (BioGRID) [PMID 22939629]; RPAIN (BioGRID) [PMID 33961781]; RPL17 (BioGRID) [PMID 22863883]; RPL35A (BioGRID) [PMID 33961781]; SCRN3 (BioGRID) [PMID 33961781]; SFN (BioGRID) [PMID 33961781]; SLC12A1 (IntAct/BioGRID/HPRD) [PMID 12386165, 35044719]; SLC12A2 (IntAct/HPRD) [PMID 16669787, 17721439]; SLC12A6 (HPRD) [PMID 12386165]; SLFN5 (BioGRID) [PMID 22939629]; SMURF1 (BIND/HPRD) [PMID 15761153]; SNRNP27 (IntAct/BioGRID) [PMID 28514442, 33961781].
OXSR1 interacts with SNW1 (IntAct/BioGRID) [PMID 20467437]; SQSTM1 (BioGRID) [PMID 33545068]; SSH1 (BioGRID) [PMID 28675297]; STAU1 (BioGRID) [PMID 36232890]; TANK (IntAct/BioGRID) [PMID 30561431]; TENT5C (BioGRID) [PMID 32963011]; TGFBR1 (BIND/BioGRID/HPRD) [PMID 15761153]; TGFBR2 (BioGRID) [PMID 15761153]; TGM1 (BioGRID) [PMID 33961781]; THUMPD1 (BioGRID) [PMID 26344197]; TLCD3A (BioGRID) [PMID 33961781]; TM2D3 (BioGRID) [PMID 33961781]; TMEM87A (BioGRID) [PMID 33961781]; TMEM9 (BioGRID) [PMID 33961781]; TRIM28 (BioGRID) [PMID 29955894]; TRIM35 (BioGRID) [PMID 33961781]; TRIM67 (BioGRID) [PMID 36215168]; TSPAN10 (BioGRID) [PMID 33961781]; UBA6 (BioGRID) [PMID 22863883]; UBXN6 (BioGRID) [PMID 33961781]; USP32 (BioGRID) [PMID 33961781]; USP5 (BioGRID) [PMID 22863883]; WDR3 (BioGRID) [PMID 31614064]; WDR6 (BioGRID) [PMID 31614064]; WIF1 (BioGRID) [PMID 33961781].
OXSR1 interacts with WNK1 (IntAct/DIP/BioGRID/HPRD) [PMID 16669787, 16832045, 17721439, 35044719, 35271311]; WNK2 (IntAct/BioGRID) [PMID 35044719, 35271311]; WNK3 (BioGRID) [PMID 35271311]; WNK4 (IntAct/BioGRID) [PMID 17721439, 35044719]; ZBED10P (BioGRID) [PMID 33961781]; ZNRD2 (BioGRID) [PMID 33961781].
OXSR1 is in a complex with WNK1 (CORUM) [PMID 17190791].